Organism: Homo sapiens
Source: Harmonizome dataset NURSA Protein Complexes
Set type: protein complex
Association: protein-protein complex associations by identification of protein in complex recovered using IP-MS
Measurement: protein complex by immuno-precipitation followed by mass spectrometry

Genes (118):
ACTG1, ACTG2, ANXA2, ARHGEF11, ASAP2, ASB2, BRD1, CALU, CCT2, CCT3, CLCF1, CSF2RB, CYP2W1, DCD, DDB1, DDX39A, DDX3X, DDX5, DOCK3, DSG1, DSP, EEF1A1, EIF2S1, EIF2S3, EIF4A1,
FASN, FAT3, FBXW7, FHL3, FLNA, GAPDH, GTF2I, H2AZ2, H2BC10, H4C1, HDAC1, HNRNPK, HNRNPU, HSP90AA1, HSP90AB1, HSP90B1, HSPA1A, HSPA1B, HSPA1L, HSPA2, HSPA5, HSPA6, HSPA8, HSPB1, HYOU1,
IGFBP3, IL36G, IQGAP1, IRAG2, JUP, LACRT, LCN1, LGALS3, LMNA, LRRC1, LRRC40, LTF, LYZ, MAD1L1, MAP7D2, MATR3, METTL3, MMS22L, MVP, MYL6, NDRG1, NUMA1, PCBP1, PCBP2, PCBP3,
PCMT1, PFKP, PGM5, PHB1, PHGDH, PRDX1, PTBP1, PUM1, RAB37, RAPGEF1, RCN1, RFWD3, ROCK2, RPL11, RPL12, RPL18, RPS14, RUVBL1, RUVBL2, SCGB1D1, SEPTIN9, SLC35F5, SNX25, SYNE2, TARDBP,
TERF1, TFE3, TOGARAM1, TRIP13, TUBA1C, TUBA3E, TUBA8, TUBB, TUBB2A, TUBB3, TUBB4B, TUBB6, TUBB7P, UBQLN1, USP2, VIM, YWHAE, ZNF638

Gene list: EPI-1625-1 (ITK)
